Organism: Homo sapiens
Source: ChEA3 tissue library, endocrine glands
Content: genes co-expressed with the factor in samples of this tissue

Co-expressed genes (300):
NR1I3, BCDIN3D, CFAP299, SHOX, ZNF8, BCL11A, ZC3H8, CRB1, PAN3, RP5-928E24.4, RHOXF2, METTL2A, P2RX5-TAX1BP3, MARCKSL1P2, FBXW12, IDO2, RNF152, LRRIQ1, SLITRK2, TNNT2, GPATCH11, QPCTL, MTHFD2P1, RPL7P23, HNRNPA1P54,
KIAA1210, LRRC69, ATAD3C, SLC9A4, PTGR3, NEUROD1, ANKS3, TTLL9, PRRT2, IGHVII-30-43, SLC24A2, SDHAF4, NEUROD2, XPNPEP3, SLC35E2A, EFR3B, PPM1K, SCIMP, BRIP1, PDZD7, MIX23, FFAR2, DDX50P1, ISLR2, CPB1,
MSR1, DNMT3A, ZNF26, DPP6, RP11-24B13.2, MIXL1, RP11-153I24.5, MORN3, LHX9, SLC68A1, UGT1A1, SOX11, RP11-805L22.2, TTC39C, BST1, ZC3H12D, PAQR8, CNTLN, MRPS23, PINLYP, NOVA1, SLIRP-OT1, SIX3, PPM1N, MIDEAS,
EIF3EP2, CLSPN, ANKRD1, GPM6A, MARVELD3, CREG2, NMD3, ZNF157, ZNF280B, EIF4BP2, RPH3A, NPHS2, SRGAP3, RP11-465I4.3, RP11-603K19.1, ADAM3A, RPL31P50, RPL12P7, AC005740.3, RPL12P26, C1orf146, AC005077.7, PLPPR4, HCN1, RP11-354K4.1,
RP11-510I6.2, PLAG1, ATP8B5P, NR2E1, AC013262.1, ACOXL, SCIN, FAR2P3, LRTM1, ZNF3, ZNF876P, HEATR5B, INPP5F, NPM3, NCF4, PGBD4, PRR7, ERCC4, C20orf144, AMD1P4, CFAP206, CEP112, ZNF724, KLLN, SPATA32,
CTD-2521M24.4, GALNTL5, CTC-281F24.3, CLDN11, PLEKHS1, ING2, TTLL7, PLAC9, MALRD1, RP11-154D6.2, CARMIL1, C5orf63, CORO2A, GPR85, GSG1, LCMT2, NPM1P40, CACNA1A, FAM221A, RPL7P9, NOL9, SLC60A1, ANKS1B, ZFP30, TIAM2,
KHDC1, ME2, NKX3-1, CIBAR1P2, LRAT, GCM1, NDUFV3, TECRP1, CCL15, PAEP, PDGFA, SPN, RPP21, ZBTB8B, SLC35F1, GFOD1, TRIM41, SLC35B4, CLVS1, SCYL3, ZNF347, DOC2A, RPL10P3, ACSM2B, RP11-646D13.1,
LRRK1, PLA2G4E, DGKB, IQANK1, B3GNT7, ARID3A, LRRC57, ZNF383, SCLY, LPAR4, USP8, RP11-169L17.3, NALCN, NABP1, GPR82, RPL34P27, MED19, RPL12P1, RP4-569D19.5, MS4A7, NIFKP4, PARP11, FAM161A, CIART, STOML1,
NAGK, AC136289.1, PDSS2, GEMIN6, ZNF793, RPP14, SPECC1L-ADORA2A, AC006509.7, FANCC, CDH7, HEPACAM, FAM27E3, RP11-628J14.1, CDIN1, VWA5B1, AL354828.2, ZNF302, MTBP, DAAM1, RP11-77I22.4, PLPPR2, RPL34P31, GABPB2, HINFP, FCN1,
PPIL3, HS3ST1, ZNF718, EMP2, BROX, RDH13, GP2, RAD52, SLC8B1, C12orf43, WFDC8, PPIAP11, MYO3B, ZNF333, ZNG1E, ZNF506, MYADML, KCNJ3, AL049794.1, DFFA, MPV17L, FAM86DP, AACS, SLC36A3, RP11-621K7.1,
ZNF260, ZNF90, OAZ3, MICB, ZNF419, CATSPERB, BCORP1, GSTO2, KLF8, PCDHGA5, IPO5P1, CYP8B1, MARVELD2, TNFSF13B, HSD17B7, ZNF688, GCSHP5, CDKL5, AC007679.1, ATP5F1EP2, TRIM72, AARS2, SLITRK5, SP110, RP11-179A10.2,
FAM124A, MTCO1P2, TMEM119, APBA2, RND2, NCALD, KLHDC8B, CDYL, ZNF37BP, RP11-44M6.3, KLHL35, MNS1, PLEKHA3, ZNF556, TMEM169, BTN3A2, SHANK2, HVCN1, PPARGC1B, PNLIPRP1, MITD1, LRCH3, CCL5, TRIM39, ZNF843

Transcription factor: ZNF268 (zinc finger protein 268)
